# MP:0005269 abnormal occipital bone morphology

Organism: Mus musculus
Source: Enrichr library MGI Mammalian Phenotype 2017
Set type: genes associated with a phenotype

Genes (21):
- Crebbp (CREB binding protein)
- Mks1 (MKS transition zone complex subunit 1)
- Psen1 (presenilin 1)
- Fgfr3 (fibroblast growth factor receptor 3)
- Kat6b (K(lysine) acetyltransferase 6B)
- Gja1 (gap junction protein, alpha 1)
- Fgfrl1 (fibroblast growth factor receptor-like 1)
- Phc1 (polyhomeotic 1)
- Ltbp3 (latent transforming growth factor beta binding protein 3)
- Cacna1s (calcium channel, voltage-dependent, L type, alpha 1S subunit)
- Cdx1 (caudal type homeobox 1)
- Cpap (centrosome assembly and centriole elongation protein)
- Nog (noggin)
- Disp1 (dispatched RND transporter family member 1)
- Tbx18 (T-box18)
- Pcgf2 (polycomb group ring finger 2)
- Psip1 (PC4 and SFRS1 interacting protein 1)
- Tbx15 (T-box 15)
- Flnb (filamin, beta)
- Foxc1 (forkhead box C1)
- Mbtd1 (mbt domain containing 1)
